Organism: Homo sapiens
Source: MSigDB 2026.2.Hs, GO biological process

Members (11):
CDC7 WIZ SSBP1 DBF4B E2F8 E2F7 ATRX AGER DBF4 ENDOG INO80

Gene set: GOBP_POSITIVE_REGULATION_OF_DNA_TEMPLATED_DNA_REPLICATION
positive regulation of DNA-templated DNA replication
Exact source: GO:2000105
